# cystic renal dysplasia

Organism: Xenopus laevis
Source: Alliance of Genome Resources disease annotations
Evidence codes: IEA electronic annotation

A cystic kidney disease characterized by nonsyndromic diffuse cystic dysplasia of the kidneys that has material basis in heterozygous mutation in the BICC1 gene on chromosome 10q21.1. The same mutation maybe found in unaffected parents suggesting incomplete penetrance of the disorder or that additional environmental factors are required for development of the disorder.

Associated genes (2):
- bicc1.L (BicC family RNA binding protein 1 L homeolog): implicated via orthology, IEA based on BICC1 (Hsa)
- bicc1.S (BicC family RNA binding protein 1 S homeolog): implicated via orthology, IEA based on BICC1 (Hsa)

Identifier: DOID:0111682
Synonyms: BICC1-RELATED CONDITION; CYSRD; diffuse cystic renal dysplasia; susceptibility to cystic renal dysplasia
Parent terms: is a autosomal dominant disease; is a cystic kidney disease
